# p38MAPK cascade

Organism: Homo sapiens
Source: Harmonizome dataset GO Biological Process Annotations 2023
Set type: biological process
Association: gene-biological process associations from curated gene annotations
Measurement: association by literature curation

An intracellular protein kinase cascade containing at least a p38 MAPK, a MAPKK and a MAP3K. The cascade can also contain two additional tiers: the upstream MAP4K and the downstream MAP Kinase-activated kinase (MAPKAPK). The kinases in each tier phosphorylate and activate the kinases in the downstream tier to transmit a signal within a cell. (Gene Ontology, GO_0038066)

Genes (9):
- LGALS9 (galectin 9)
- MAP2K3 (mitogen-activated protein kinase kinase 3)
- MAP2K6 (mitogen-activated protein kinase kinase 6)
- MAP3K20 (mitogen-activated protein kinase kinase kinase 20)
- MAP3K7 (mitogen-activated protein kinase kinase kinase 7)
- MAPK11 (mitogen-activated protein kinase 11)
- MAPK14 (mitogen-activated protein kinase 14)
- ZFP36 (ZFP36 zinc finger CCCH-type)
- ZFP36L1 (ZFP36 like 1 zinc finger CCCH-type)

Link: http://amigo.geneontology.org/amigo/term/GO_0038066
